LRP2
Homo sapiens, Enrichr library BioPlex 2017

Set type: proteins that physically interact with the named protein or belong to its complex
Resource: http://bioplex.hms.harvard.edu/

Genes (24):
TAFA4, MANSC1, RIBC2, ZNF408, SOST, TAFA3, ZSCAN29, ZBTB48, CCN2, ZFP41, PDGFD, ZNF264, MEPE, FGFRL1, ARHGAP19, AMBN, ZNF224, CCDC59, LRPAP1, VIP, INSL6, SYT1, EGFL6, DLK2
